pattern specification process
Rattus norvegicus, Gene Ontology annotations

Any developmental process that results in the creation of defined areas or spaces within an organism to which cells respond and eventually are instructed to differentiate.

Identifier: GO:0007389
Parent terms: is a multicellular organismal process; part of multicellular organism development
Child terms with annotated genes: regionalization (422); segment specification (16); axis specification (101); specification of symmetry (133); embryonic pattern specification (76); lung pattern specification process (1); cell fate commitment involved in pattern specification (9); neural plate pattern specification (7); specification of axis polarity (4); pattern specification involved in metanephros development (4)
Aspect: biological process
Further genes annotated only to more specific terms: 407
Evidence codes: IBA biological aspect of ancestor; IEA electronic annotation; ISO sequence orthology; ISS sequence or structural similarity; TAS traceable author statement

Genes annotated directly (9):
- Gli2 (GLI family zinc finger 2): acts upstream of or within, ISO | involved in, ISO
- Hoxa5 (homeo box A5): acts upstream of or within, ISO | involved in, TAS PMID:7915120
- Lfng (LFNG O-fucosylpeptide 3-beta-N-acetylglucosaminyltransferase): involved in, IEA
- Lhx1 (LIM homeobox 1): acts upstream of or within, ISO | involved in, ISS
- Chrd (chordin): acts upstream of or within, ISO | involved in, IEA
- Dchs1 (dachsous cadherin-related 1): acts upstream of or within, ISO | involved in, ISO
- Rfng (RFNG O-fucosylpeptide 3-beta-N-acetylglucosaminyltransferase): involved in, IEA
- Zic1 (Zic family zinc finger 1): involved in, ISO
- Shh (sonic hedgehog signaling molecule): acts upstream of or within, ISO | involved in, ISS

Genes annotated directly: acts upstream of or within, ISO (42):
- Alx3 (ALX homeobox 3)
- Alx4 (ALX homeobox 4)
- Ascl1 (achaete-scute family bHLH transcription factor 1)
- Asph (aspartate-beta-hydroxylase)
- Bmp5 (bone morphogenetic protein 5)
- Bmp7 (bone morphogenetic protein 7)
- Bmpr1a (bone morphogenetic protein receptor type 1A)
- C2cd3 (C2 domain containing 3 centriole elongation regulator)
- Cdx1 (caudal type homeo box 1)
- Cdx2 (caudal type homeo box 2)
- Crkl (CRK like proto-oncogene, adaptor protein)
- Eya1 (EYA transcriptional coactivator and phosphatase 1)
- Foxa2 (forkhead box A2)
- Fst (follistatin)
- Gli3 (GLI family zinc finger 3)
- Grhl3 (grainyhead-like transcription factor 3)
- Gsx2 (GS homeobox 2)
- Hes1 (hes family bHLH transcription factor 1)
- Hey2 (hes-related family bHLH transcription factor with YRPW motif 2)
- Hoxa2 (homeobox A2)
- Hoxd11 (homeobox D11)
- Hoxd12 (homeo box D12)
- Hoxd13 (homeo box D13)
- Ihh (Indian hedgehog signaling molecule)
- Mdga2 (MAM domain containing glycosylphosphatidylinositol anchor 2)
- Nkx2-1 (NK2 homeobox 1)
- Nog (noggin)
- Nrg3 (neuregulin 3)
- Pax1 (paired box 1)
- Ptch1 (patched 1)
- Rax (retina and anterior neural fold homeobox)
- Rnf111 (ring finger protein 111)
- Shroom3 (shroom family member 3)
- Six1 (SIX homeobox 1)
- Smad2 (SMAD family member 2)
- Sostdc1 (sclerostin domain containing 1)
- Syngap1 (synaptic Ras GTPase activating protein 1)
- Tbx1 (T-box transcription factor 1)
- Tp63 (tumor protein p63)
- Uncx (UNC homeobox)
- Zeb1 (zinc finger E-box binding homeobox 1)
- Zic3 (Zic family zinc finger 3)

Genes annotated directly: acts upstream of or within, ISO | involved in, IBA (4):
Acvr2b, Apc, Smo, Tbx5

Genes annotated directly: involved in, IBA (4):
Acvr2a, Cramp1, Osr1, Osr2
